# Neuroblastoma (part 1 of 2)

Organism: Homo sapiens
Source: Harmonizome dataset DISEASES Text-mining Gene-Disease Association Evidence Scores 2025
Set type: disease
Association: gene-disease associations from automated text-mining of biomedical literature
Measurement: association by text-mining

A neuroblastic tumor characterized by the presence of neuroblastic cells, the absence of ganglion cells, and the absence of a prominent Schwannian stroma formation.. A common neoplasm of early childhood arising from neural crest cells in the sympathetic nervous system, and characterized by diverse clinical behavior, ranging from spontaneous remission to rapid metastatic progression and death. This tumor is the most common intraabdominal malignancy of childhood, but it may also arise from thorax, neck, or rarely occur in the central nervous system. Histologic features include uniform round cells with hyperchromatic nuclei arranged in nests and separated by fibrovascular septa. Neuroblastomas may be associated with the opsoclonus-myoclonus syndrome. (From DeVita et al., Cancer: Principles and Practice of Oncology, 5th ed, pp2099-2101; Curr Opin Oncol 1998 Jan;10(1):43-51)|A common neoplasm of early childhood arising from neural crest cells in the sympathetic nervous system, and characterized by diverse clinical behavior, ranging from spontaneous remission to rapid metastatic progression and death. This tumor is the most common intraabdominal malignancy of childhood, but it may also arise from thorax, neck, or rarely occur in the central nervous system. Histologic features include uniform round cells with hyperchromatic nuclei arranged in nests and separated by fibrovascular septa. Neuroblastomas may be associated with the opsoclonus-myoclonus syndrome (MeSH). (Experimental Factor Ontology, EFO_0000621)

Genes (3704):
MYCN, TP53, MYC, PHOX2B, AKT1, ALK, CASP3, BCL2, PIK3CA, PIK3CG, PIK3CD, PIK3CB, GAPDH, MTOR, ACTB, EGFR, APP, ENO2, NTRK1, NGF, CTNNB1, ERBB2, TH, EWSR1, MDM2,
CCND1, CYCS, BAX, NRAS, BDNF, IL2, HIF1A, STAT3, LMO1, TGFB1, PTEN, CASP9, SYP, CD8A, PXDN, NTRK2, PXDNL, ANXA5, PARP1, CASP8, EGF, GSK3B, IFNG, KRAS, SRC,
MAPK3, BIRC5, BCL2L1, H3-3B, TNF, BRAF, HDAC9, CD274, ATRX, NCAM1, H3C12, BACE1, JUN, CDK4, H3-5, H3-4, H3C13, IL6, CSF2, CDKN2A, CD99, EZH2, CD4, LIN28B, TERT,
MYCL, NBL1, AURKA, CD19, CREB1, ALB, SNCA, CD276, SOX2, BRD4, CD44, KLRK1, FGF2, CDH1, NF1, IL15, PIK3C3, IL1B, CDK2, IGF1R, CD247, CDKN1A, MCL1, PROM1, HRAS,
ATM, CD177, TNFRSF9, E2F1, MMP9, CDK1, CD34, ESR1, KIT, KDM1A, FN1, CTLA4, L1CAM, NFKB1, CXCR4, NGFR, POU5F1, HDAC1, CHEK1, HSP90AB1, HSP90AA1, NTRK3, HSPA4, SIRT1, SHH,
CD28, HMOX1, EPAS1, FASLG, BECN1, PTPRC, CDK6, CD99L2, MAPT, BCL2L11, GPC2, RET, PTPN11, SNAI1, NES, NPM1, NANOG, IGF1, CDK7, BRCA1, GFAP, MMP2, ABCB1, CDH2, ODC1,
IL10, ASCL1, KDR, RHOA, INS, MAP2K1, CCK, EML4, CXCL12, NOTCH1, GAP43, IGF2, DICER1, BARD1, DBH, CCNL2, PLK1, CCNB1, CCL2, NFE2L2, ABL1, CHGA, DNMT1, HDAC8, SDHC,
PAX3, CNTN6, PSEN1, SLC6A2, XIAP, RPS6KB1, PRF1, NFIC, CDK5, FOXO1, TNFRSF10B, TCHP, FOXO3, MET, FOS, WT1, SNAI2, SDHB, FCGR3A, EIF2AK3, PCNA, NCR3, PMAIP1, ABCG2, EP300,
MSLN, CDKN1B, HSPA5, CXCL8, BMI1, CDC42, PTGS2, HTT, HDAC6, VIP, CD226, RBFOX3, COMMD3-BMI1, MYOG, MAP2, GDNF, TRIM13, PINK1, ALKAL2, SOD1, CHEK2, ZEB1, CTAG1B, NME1, PRKACB,
PRKACA, PRKN, SMARCA4, CDK9, AR, DDX1, APAF1, IDH1, PRKACG, GZMB, LAMP1, ATG5, CCNA2, ACHE, MAOB, HAND2, CALM3, DNAH8, HDAC2, PDCD1, CTCF, PDGFRA, TNFSF10, TARDBP, FLT3,
CD33, PARK7, AURKB, ABCC1, ADAM10, CD80, SMARCB1, DIABLO, CALML3, PTK2, CALML6, CALML4, CALML5, TNFRSF4, CD86, LIN28A, PPARG, PDGFRB, CASZ1, FCGR3B, FBXW7, CD47, INSR, JAK2, IL4,
TWIST1, SQSTM1, MDM4, RARA, SOX10, KEAP1, SST, GATA3, CA9, MDK, KLF4, HAVCR2, MAOA, MAPK8, GLI1, SDHA, STAT1, CD40, CCNA1, RASSF1, DROSHA, IDO1, CSF3, PPM1D, ARID1A,
MAP1LC3B, MYOD1, KAT2B, NCR1, DNTT, TFRC, TUBB3, NTF3, CCL5, PHOX2A, NCR2, TLR4, GPC3, FGF8, FGF4, NFKBIA, GPX7, HSD17B12, REST, GPX2, GPX8, EPCAM, PKM, LDHA, GPX6,
MAPK1, GPX3, GPX5, FGF20, IL7, ITGAM, MYB, ULK1, FUS, PRNP, PECAM1, FGFR1, CASP7, FOXM1, USP7, UCHL1, LMO3, CFLAR, FYN, LAG3, PPARGC1A, ARID1B, FGF9, FAS, TNFSF9,
HNF4A, MGMT, FGF17, FGF3, FGF5, CALR, TXN, DLG4, FGF7, SLC2A1, ERBB3, FGF18, H2AX, FGF10, FGF6, FGF16, NBPF1, FGF22, VDAC1, ATG7, IFNA1, IDH2, WEE1, DNMT3A, FOXP3,
NPY, DAXX, GRB2, ROS1, HDAC3, MUC1, IL18, KLRC1, IL1A, APOE, CCR2, BCHE, ELAVL4, ISL1, E2F3, H2BC21, CD24, SLCO6A1, FOLH1, DNMT3B, HSPA8, RARB, BRCA2, AGO2, IL13RA2,
KNG1, ICAM1, PRKDC, CSF1R, KAT2A, IFNB1, EPHA2, BRD2, BRD3, SYN1, FLT1, PTCH1, ARG1, KIF1B, PVR, RHD, SP1, MAP1B, FGF13, EGR1, PHGDH, HDAC10, RELA, MICB, KLRD1,
CHAT, SMAD4, FOXR2, NCR3LG1, CD1D, PAX7, H4C6, FADD, RUNX1, CNTN5, ZEB2, CAV1, PTN, YAP1, NEUROD1, RCOR1, CD22, SLC6A3, RARS1, SIRT2, HGF, NTF4, POTEF, SOX9, THY1,
RASA1, DLK1, SMAD2, GSR, CXCL10, TNFRSF8, SCN2A, MAX, LGALS4, H4C7, SKP2, B2M, MAGEA3, CDKN1C, OLIG2, CDKN2B, TNFRSF10A, STUB1, AFP, ST8SIA1, RB1, HPRT1, AXL, CLU, XRCC6,
CDC25A, TGFBR2, SLC1A5, MMUT, WNT5A, MEIS1, LOX, NECTIN2, H2AC18, STAT5B, H2AC20, RAF1, CASP2, SHC1, CREBBP, DCX, STAT5A, PSENEN, CEACAM5, BNIP3, GLB1, FOLR1, CFL1, CCND2, ALKAL1,
CFL2, YY1, HCST, NQO1, LTK, DNM1L, CHD5, GPX4, MFN2, SSTR2, EIF4EBP1, SOD2, ERN1, PRAME, CD9, HMGA2, GSK3A, POMC, CTSB, HLA-A, EHMT2, CXCR2, CSF1, MMP14, EIF2S1,
PAX6, MME, PXN, MAGEA1, TIGIT, DDIT3, ENO1, CANX, VCL, NT5E, PGK1, THBS1, PSEN2, GRP, FOXR1, CDH17, TBP, SMAD3, MAP3K5, SOS1, AKT2, SUZ12, KITLG, SELL, XBP1,
NEFL, ALDH1A1, ATF6, CASP1, ID2, HSPB1, ULBP2, ARNT, TK2, ITGB1, HNRNPK, ANXA8, CD38, GRPR, SLC18A2, CAMTA1, EIF4E, DDX53, DDX4, CEP70, SDHD, KMT2A, SDHAF2, GLI2, MAP1A,
PDCD1LG2, GADD45A, TPM3, HDAC4, PRKCA, CD68, CTRL, BIRC2, TOMM20, PMEL, CD27, CTSD, ETS1, BMP4, CADM1, PGR, NSD1, DUSP12, NTS, ARG2, HMGB1, BBC3, ERBB4, ELAVL1, PTPRD,
ROCK1, TOP2A, TFEB, ITPR3, TNFRSF1A, NOTCH2, AIF1, ERVW-1, CCR7, GATA2, CCNE1, HSPB3, SIRT3, ATG12, HDAC11, MTDH, TRPV1, CD63, CDKN3, TIAM1, TP73, NUCLEOLIN, TAC1, EIF5B, DKK1,
WDR5, E2F2, CSPG4, JAG1, NME2, CRABP2, NCSTN, AXIN1, VEGFC, MFN1, HSPB2, PLEK2, ULBP1, ITPR1, RAB5A, SDC1, SOX4, TP53BP1, WNT3A, B4GALNT1, GLS2, STK11, XPO1, GLS, IL3,
TLR3, HOXA9, LRRK2, PLEK, TSC2, EIF2AK2, CD81, NEDD4, CD163, JAG2, GPC1, FIS1, EPHB6, CXCL9, CD69, HK2, BCL2L2, NEFM, IDO2, ETV6, RUNX2, MITF, TYR, WNT1, KAT5,
APH1A, NUTM1, CTCFL, LEF1, FOLR2, TBX2, HLA-E, GRIN2B, CDC25C, BCR, NRCAM, IRS1, CXCL1, BIRC3, VTN, HSPA9, TERF1, PLK4, COX4I1, MAPK7, IL13, KDM6A, NF2, KIR2DL1, RRM2,
IL17A, PSCA, CD40LG, RABIF, IDE, BRDT, RAD51, B3GAT1, MEIS2, RPS6KA1, ATF4, SNAP25, AKT3, ZUP1, SIRPA, MAPK14, TET2, TCF4, ATF3, ARRB2, NKX2-2, HNRNPA1, MYBL2, FUT4, S100B,
TMC6, TBL1X, CCND3, BANF1, FOLR3, BTRC, TET1, VIM, LGALS3, PDCD4, ADCYAP1, KDM4B, KIR3DL1, NEUROG2, KDM6B, TSG101, JAK1, XPO5, NOTCH3, MYH14, LCK, ATR, DHFR, ADAM17, LMNB1,
GNAQ, IZUMO1R, SLC7A11, TRPM2, ANPEP, KDM4A, TFAM, SPARC, CCL3, KLRC2, PLAUR, MECP2, EPHA1, CASP6, SMARCA2, PRMT5, FOXD3, PTK2B, ENG, REL, YBX1, CUX1, PTBP1, ABCC4, NOG,
DGCR8, PRRX1, FLT4, TGFBR1, RTL10, DAPK1, XRCC5, RAD50, IL31RA, CXCR3, FCGR1A, ERV3-1, LGR5, CRBN, IKBKB, MLLT3, MAZ, CXCR1, TAL1, TYMS, DFFA, RUNX3, TLR9, FZD1, DDC,
CCNE2, TIMP1, CTSS, TFAP2A, ERVFRD-1, STMN1, UBE4B, TYROBP, CCR5, IL3RA, DLL3, KDM5B, VHL, FOSL1, NTN1, IGFBP3, FGFR2, GZMA, MAP1S, DRD2, XCL1, NUMBL, VCAM1, NRP1, MLH1,
FCGR2A, GDPD5, SRSF1, HOXC9, CYP3A4, EMC3, NR4A2, CD70, CHD4, CDK12, PPARA, KLK3, ICOS, ENTPD1, CYP26A1, DOT1L, OPRM1, H3-3A, PAX5, ID1, YWHAQ, AHR, ESR2, SIGMAR1, TBK1,
CDH5, POU3F2, GSTP1, GCLC, FH, SPP1, SLC3A2, TLR2, RIPK1, IL15RA, CASP10, CUL3, PIWIL1, MSH2, EZR, TJP1, FOXA1, TFAP2B, CEBPA, PLAU, ETV1, RARG, FZD6, MRC1, DYRK1A,
SEMA3A, ARRB1, RPTOR, GABARAPL1, ITGAX, SPHK1, TLR7, BIN1, SETD2, FLOT1, SCN9A, MMEL1, ULBP3, RPS6KB2, GRIN2A, CCN2, NEFH, HNRNPC, COL18A1, CNTF, DNAJB1, DVL1, MYD88, HSP90B1, TEK,
TACR1, NGB, PIWIL4, AHCY, TOP1, CHGB, EPHB2, LIF, EPO, ADORA2A, CDC20, ALCAM, APEX1, VAV1, LMO2, NECTIN1, NBAS, DFFB, IRF3, PTGER1, TRPM7, MCM7, TGFA, LIMK1, HLA-G,
TIMP2, MAP1LC3A, CGAS, KCNA3, TIMP3, CXCL11, RTN4R, CCNT1, ACO1, SV2A, SCARB2, PTGES, NDRG1, EEF1A2, USP28, EMP3, SLC16A3, CRMP1, DES, ST8SIA4, LOC102723407, KCNH2, NOS1, STAT6, PLG,
CYBB, RPS6KA3, CLTC, EOMES, EFNB2, BCAR1, MAF, CCL19, TNFSF11, IRF1, RANBP2, CCL22, SUFU, GALNT14, IGF2BP1, TGFB2, SCARB1, STMN2, H1-0, SMO, IKZF1, RACK1, BCL6, CCL4, MT1E,
MSI1, CHUK, TOP2B, ATG3, SLC2A3, CX3CR1, NCOR2, NR3C1, ACO2, GRIA1, SLC16A4, KDM4C, MMP1, NLRP3, ASPG, KDM3A, HDGF, NONO, PTPN1, LRRN1, APLP2, CRABP1, LMNA, PCF11, MSH6,
FTH1, TRIM16, NCOR1, GCLM, EIF4G1, HTRA2, PDK1, LRP1, HLA-C, GFRA1, TFE3, FGFR3, SOX11, GNLY, ATP13A2, AXIN2, ELAVL3, ACLY, GABARAPL2, RPS6, RELN, RECK, SHMT2, PHF1, SYK,
MXI1, ANXA2, SESN2, SIRT6, GJA1, CUL1, HUWE1, MAPK12, BMP2, SIGLEC7, HNRNPA2B1, MMP7, PIK3R1, PDGFB, NSD2, WWOX, DHX9, RAB11A, PDIA3, FMR1, SKP1, KMT5A, LAMP2, IL2RG, CASP4,
NSD3, SSX2, AGT, CD248, PNMT, PTS, SLC1A2, HMGCR, GATA1, EFNB3, MXD1, PTPRZ1, PPIF, GREM2, AMBRA1, COMT, SHC3, ATP7A, PTGDR, BID, MIF, BUB1B, SERPINE1, NRG1, TNFRSF17,
APBB1, MMP3, ROBO1, PPIG, LRP5, HIPK2, PSAT1, ASNS, DPYSL2, CDKN2C, CBS, MARCKS, ENPP2, DKK3, P2RY2, PAF1, HEY1, ABCA1, TRAF6, CD36, LATS1, TNKS, ZNF423, DCLK1, EGLN1,
FCER1G, FASN, FGF1, DKC1, MAP2K2, BIRC7, SDCBP, NR4A1, PLCG1, NOS2, BTK, GUSB, GPC6, SMARCC1, FOXP1, BNIP3L, MAP2K4, DLL4, ERCC1, SYN2, PIK3C2B, TENM3, NOTCH2NLB, LYN, CAMK2A,
CDC25B, PRMT1, CCL21, CHAF1A, FGFR4, CD1C, DUSP6, LEP, TP53INP1, BSG, FLNA, NUP98, GFI1, LRP6, FABP7, CAMK4, EIF2AK4, EIF4A1, DDX3X, CYTL1, NUMB, RALGDS, SOS2, CEBPB, IL6R,
B3GALT4, IGF2R, SLC7A5, NFE2, RHEB, IRS2, JUND, SORT1, TBX21, GLUL, EGLN3, ROCK2, IGFBP2, YWHAZ, PPARD, MSN, PALB2, PAWR, C9orf72, PLK2, SUMO1, NBPF10, KIF5B, ILK, SMPD3,
ITSN1, PHC3, PDGFA, CTTN, METTL3, BCL2A1, NOX4, ZAP70, TMEM127, MN1, GPT, ETV4, RPS6KA2, ITGA6, CNR1, POU4F2, USP36, FOXO4, MLXIP, DHFR2, HNMT, DLG2, ELAVL2, IL7R, NBPF15,
FAAH, TUG1, EEA1, PMS2, HOXD10, ADRB2, EDN1, VPS35, OTX2, TLR8, MUC16, PSMD5, RBPJ, NRF1, GOLPH3, TCF3, ATXN3, CBL, NRP2, RHOB, FLT3LG, POSTN, ATG14, HRK, NUBP2,
RELB, ABCC3, PGF, CSK, KDM5A, FEN1, LMNB2, SFPQ, VCP, IFNA2, AHNAK, RHOC, TGFBR3L, TXNRD1, STIM1, CX3CL1, SRY, NEO1, HCLS1, TXNIP, SSTR1, FOXA2, CD2, SFRP1, SIRT4,
CS, GCG, PRUNE2, CDK11B, IL2RA, TYRP1, EEF1A1, MCF2, SREBF1, CD5, NEUROG1, PBRM1, XRCC1, IKBKG, ALDH1A3, RIPK3, TRAT1, CACNA1B, TMEM97, NBPF11, TRRAP, GALNT13, SUV39H1, EEF2, IRF4,
SPI1, HES1, KCNH1, SLC11A2, GLI3, ANXA1, RAC2, BMP7, TPM4, RICTOR, MCAM, HIF3A, JMJD6, ATG13, TRADD, RALA, PTGER4, GPR55, ARID3B, SERPINA5, SMAD7, NAGK, BAK1, ITGA5, CYP19A1,
BPTF, GRM1, DDX5, ST8SIA2, CHD7, SCG2, CDC6, PI3, SALL4, RRM1, RAD21, HDAC5, FCGR2B, RSRC1, TRPM8, SPHK2, SOX1, TIA1, FZD7, PAOX, MPP2, SIN3A, JAK3, ETS2, AFF1,
SRSF2, HNRNPDL, KLF5, SIRT7, DUSP1, VGF, SHOC2, DHODH, SOCS3, TRPC1, SELE, KRT19, TCF7, SLC16A1, RB1CC1, CCL17, CXCL5, H6PD, MPO, KMT2C, KHDRBS1, NHLH2, STAT2, LPAR1, G3BP1,
RASSF5, RRAS, FURIN, SLC18A1, GAL, AGO1, PHB2, CD7, ARF6, INSM1, NFATC2, DLL1, LRTOMT, H3C3, HSPA1B, SMOX, IL5, NCOA4, CD96, PRAF2, NOS3, WSB1, SORL1, VEGFD, TWSG1,
CAMK2G, MAPK13, DPYSL3, TOP1MT, TNFSF4, MLKL, KIF11, PBX1, SIRT5, CDK8, MC1R, CCN1, SRCIN1, MLF1, RYR1, HPSE, SUMO2, UNC5D, MAPK11, ANGPT1, RBBP4, RAPGEF3, UBE3A, CALCOCO2, VAMP2,
ITGB3, ITIH4, PNMA2, ABCC2, ADCY10, CHRNA3, SETD1A, BTLA, MSX1, SETDB1, RIOX2, BUB1, SRRM4, FRS2, TPX2, RBL2, ESRRA, IFNA17, UHRF1, G6PD, HLA-B, PENK, SNCAIP, FZD2, TRIB3,
LGALS9, EIF4A2, SYN3, WRN, ANGPT2, E2F5, FKBP1A, RBX1, TUBB2A, DYNC1I2, CD244, HNRNPU, XPR1, KIR2DL3, ITGA2, SYT1, MBP, EDN3, CD74, CCNB2, XDH, ABCC5, NAMPT, NRTN, IL24,
APLP1, CDCA2, EFNB1, CTBP1, ROR1, HES5, FTL, PLP1, NKX2-1, ZBTB16, CTRB1, CSNK1A1, UGCG, TFAP4, IL11, CCL20, NBR1, TET3, RDX, WIF1, ULK2, SDC4, RYR2, HPGDS, ECE1,
HOXA7, LATS2, MEF2C, MNT, CHRD, COPS5, NOL4L, CTRB2, ADAR, GSN, ST3GAL5, ATXN3L, PHF8, CAST, CXCL2, SOCS1, CRH, NAV1, USP14, HOXD1, MCU, CYLD, RAG2, SLC40A1, OGG1,
KRT20, ATIC, INCENP, PRDM1, E2F4, HNRNPD, NBPF3, TRIM28, CD300C, GRHL1, ALOX5, SSRP1, ATG16L1, UBE2S, LILRB1, N4BP1, SCN8A, GTPBP4, ZNF44, CAPN2, MAPK9, METTL14, LIG3, TUBB, DNAJB7,
CD1B, CSF3R, AMPH, DDIT4, HNRNPL, STAG2, OPTN, PFKFB3, S100A4, BIRC6, KMT2D, WNT3, TYRO3, CD200, FAM163A, MFF, NBPF14, PCSK9, CD52, GLIS2, DNMT3L, PDPK1, HOXA5, DDB1, MAP3K1,
CAPN1, MAML3, NBPF4, TLN2, SLC1A3, SP3, FANCD2, SLC5A5, STEAP1, DUSP5, UBE2N, AKT1S1, NR0B1, OCLN, KRT7, BMF, CLDN5, POLR2A, TRPA1, NOTCH4, PML, IRAK1, MAGEA4, MGLL, B4GALT3,
GFRA3, SGK1, ALKBH5, CD82, SREBF2, DUX4, AURKC, RPL35, CD79A, DHRS3, MKI67, FLI1, DUSP26, BNIP2, SMC3, HNF1A, RHCE, PTPN14, PEBP1, PAX8, ZNF436, GALNT9, SMARCA1, SCIN, IFNA4,
RNF2, IFNAR1, KRT8, DKK2, GOLGA2, ACSL4, CRP, ZNF501, ARAF, EED, RAD52, IGFBP6, XRCC4, SCN11A, EBF1, TLN1, AGFG1, SAG, ENDOG, FOXP2, CENPE, IFNA13, FZD9, ANK3, PRDM2,
CD1E, EXO1, IFNA7, CAMKV, SEMA3C, H2AZ1, KDM1B, PDPN, EGR2, DENR, IFNA8, USP9X, TRIM24, ZNF763, IFNA5, CTH, APC, AJAP1, HTR1A, IGF2BP3, H2BC12, IFNA21, ZNF569, ATF5, TNKS2,
ZNF629, MTHFD2, HIC1, IFNA6, FABP5, IFNA16, NEDD8, RORA, SESN1, RXRA, CCNB3, CD1A, SIX1, ID4, IFNA14, H3C6, MEN1, PABPC1, FUBP1, EDNRB, CIB1, FOXG1, TNFRSF10D, IFNA10, PRUNE1,
BAG3, PRDX1, CACNA1C, UNC5B, IGF2BP2, GABARAP, RHO, SCN5A, PRL, RBBP8, SCN10A, STX18, RALBP1, PFKM, USF1, HOXD8, ARID2, MC3R, PIK3R2, VCAN, CACYBP, XAF1, KAT6A, SMPD2, MSI2,
CEND1, AGER, AKR1C3, GAS7, GRK2, AVP, S100A6, PDYN, POU4F1, ABCB5, CALB2, WWTR1, LTF, CYP1A1, DPYSL5, QKI, CD55, NTSR1, GNAO1, CLTCL1, KDM5C, NCAN, SMARCA5, DHPS, SHMT1,
MAP3K2, TCF7L2, CXCL16, PPP2CA, ARMC12, TAPBP, SLC2A4, TWIST2, TREM2, FOXC1, H2BC5, TIGAR, FOSL2, CDH11, EGLN2, MCM5, ZBTB48, PAICS, ID3, ITGAV, RAPGEF4, CACNA1G, BIK, EPOR, GRIN1,
TENM1, TNFRSF14, COX8A, SLC1A1, CD59, SDC3, CDK13, TTR, H2BC3, RAB27A, TEAD4, SMARCE1, MRPS7, GREM1, RBM39, ATOH1, CRK, TRPV2, TTK, CALB1, NFATC1, TTYH1, TNFRSF10C, RPLP0, OAZ2,
KLF2, CNTNAP2, WNT2, KDM4D, VEGFB, PLP2, TFAP2C, TNRC6A, PFN1, EFNA1, H2BC18, CISH, ANK2, UBE2K, UBE2C, TGM2, HBEGF, TCF12, PCBP1, PPIA, RING1, IAPP, CHD1, H2BC4, SSTR5,
RTN4, TLE1, H2BC11, MAML1, TOMM40, FTO, USP1, CPEB1, RGS4, VTCN1, RUVBL2, FLII, GOT2, CXCL13, NCOA2, PSMA7, GRIA2, PRKCD, MDC1, H2BC1, NCOA3, DNM1, TNFRSF18, H2BC9, PSAP,
COL1A1, PEA15, SELP, MB, GDPD2, ARHGDIA, UCP2, KRT5, NR2E1, B3GNT3, HEXIM1, PNMA3, SOX8, GNRH1, HACE1, RAN, IGFBP5, STEAP3, MTA1, TGOLN2, KCNB1, COX4I2, USP5, FLOT2, UVRAG,
WNT11, POLI, ANK1, CEL, CD83, MMP13, GFRA2, GAST, MSMB, SLIT3, PTTG1, CAMKK2, ADAM9, CYP46A1, RBM8A, ILF3, XPA, LMTK1, RPSA, DPP4, PSPH, GAD1, AATF, ARTN, ITCH,
RCC1, CHD3, SATB2, P2RX7, ST8SIA5, LILRB2, PPP1CC, TIAL1, GPC4, FXN, IREB2, FCGRT, INA, SELPLG, CRYZ, CTSL, SIAH1, ITGA1, MRAS, FOSB, MGAT5, RBBP7, CHIA, SLC6A4, TEAD1
